ephrin receptor binding
Canis lupus familiaris, Gene Ontology annotations

Binding to an ephrin receptor.

Identifier: GO:0046875
Synonyms: Eph receptor binding
Parent terms: is a signaling receptor binding
Aspect: molecular function
Evidence codes: IBA biological aspect of ancestor; IEA electronic annotation

Genes annotated directly (3):
- EFNA3 (ephrin A3): enables, IEA; IBA
- EFNA4 (ephrin A4): enables, IEA; IBA
- EFNA2 (ephrin A2): enables, IEA; IBA

Genes annotated directly: enables, IEA (11):
- EFNB2 (ephrin B2)
- NGEF (neuronal guanine nucleotide exchange factor)
- CBL (Cbl proto-oncogene)
- PIK3CG (phosphatidylinositol-4,5-bisphosphate 3-kinase catalytic subunit gamma)
- EFNA1 (ephrin A1)
- AQP1 (aquaporin 1)
- A0A8I3PVL9
- PTPN1 (protein tyrosine phosphatase non-receptor type 1)
- A0A8I3MWM5
- EFNA5 (ephrin A5)
- ABL1 (ABL proto-oncogene 1, non-receptor tyrosine kinase)

Genes annotated directly: enables, IBA; IEA (6):
ANKS1A, ANKS1B, CHN1, EFNB1, EFNB3, NCK1
